Phenotype: abnormal ventral pancreas morphology
Species: Mus musculus
Database: Mouse Genome Informatics, Mammalian Phenotype annotations of single-gene genotypes
Description: any structural anomaly of the transient embryonic structure that fuses with the dorsal pancreas during development to form a single organ; the ventral pancreatic bud gives rise to the pancreatic head and uncinate process
Identifier: MP:0013867
Synonyms: abnormal ventral pancreatic anlage morphology; abnormal ventral pancreatic bud morphology
Parent terms: is a abnormal pancreas development
Child terms with annotated genes: abnormal ventral pancreas topology (1); absent ventral pancreas (1); small ventral pancreas (1)

Genes whose perturbation gives this phenotype (2):
- Col4a2 (collagen, type IV, alpha 2): Col4a2<em1(IMPC)Wtsi>/Col4a2<em1(IMPC)Wtsi>
- Rpgrip1l (Rpgrip1-like): Rpgrip1l<tm1a(EUCOMM)Wtsi>/Rpgrip1l<tm1a(EUCOMM)Wtsi>

Further genes annotated to more specific terms (2):
- Cfap53 (cilia and flagella associated protein 53)
- Morc2a (microrchidia 2A)
